Organism: Homo sapiens
Source: Enrichr library Rummagene signatures
Set type: gene sets mined from supplementary tables of open-access papers
Resource: https://rummagene.com/

Labelled down (23):
CDH11, CEP112, COL5A2, ECHDC3, EEF1A2, FOXF2, GJA1, GLB1L2, GSAP, H1-3, HHEX, LDOC1, MTAP, NRXN3, P2RX5, RFLNB, SEMA3A, SH3KBP1, SLC6A8, SLFN11, SLFN13, TGFB2, VIM

Set: PMC8348813-13046 2021 2049 MOESM1 ESM.docx-4-4-Fold Down-Regulated Genes In Resistant Cell Lines
Study: PMC8348813
